Relations of Homo sapiens LYPLA2 in MSigDB transcription factor motif sets, through Pathway Commons

LYPLA2 has its expression controlled by EGR1; EGR2; EGR3; ELF2; ELK1; ETS1; ETV7; MAZ; YY1; ZEB1.